Organism: Homo sapiens
Source: DisGeNET, all sources
Class: Finding

Score 0.1 to 0.3 (9):
- GLI2 (GLI family zinc finger 2)
- GLI3 (GLI family zinc finger 3)
- OTX2 (orthodenticle homeobox 2)
- POU1F1 (POU class 1 homeobox 1)
- PRKAR1A (protein kinase cAMP-dependent type I regulatory subunit alpha)
- PROP1 (PROP paired-like homeobox 1)
- SOX3 (SRY-box transcription factor 3)
- HESX1 (HESX homeobox 1)
- LHX4 (LIM homeobox 4)

Disease: Abnormal prolactin level
UMLS: C4022448
